Organism: Mus musculus
Source: MSigDB 2026.2.Mm, GO biological process

Members (6):
Cdc20, Chfr, Mapk15, Mos, Ttk, Zwint

Set: GOBP_METAPHASE_ANAPHASE_TRANSITION_OF_MEIOTIC_CELL_CYCLE
metaphase/anaphase transition of meiotic cell cycle
Exact source: GO:0044785
